# acridin-1-amine

Organism: Homo sapiens
Source: Probes & Drugs

Targets (11):
- ALDH1A1 (aldehyde dehydrogenase 1 family member A1): biochemical pActivity 4.5
- GAA (alpha glucosidase): biochemical pActivity 4.53
- GLA (galactosidase alpha): biochemical pActivity 4.55
- HPGD (15-hydroxyprostaglandin dehydrogenase): biochemical pActivity 4.5
- KDM4E (lysine demethylase 4E): biochemical pActivity 4.55
- KMT2A (lysine methyltransferase 2A): biochemical pActivity 4.8
- LMNA (lamin A/C): biochemical pActivity 4.95
- POLB (DNA polymerase beta): biochemical pActivity 5.05
- PTBP1 (polypyrimidine tract binding protein 1): biochemical pActivity 4.68
- RCE1 (Ras converting CAAX endopeptidase 1): biochemical pActivity 5.29
- RORC (RAR related orphan receptor C): biochemical pActivity 4.92
